Pallister-Hall syndrome
Drosophila melanogaster, Alliance of Genome Resources disease annotations

A syndrome that is characterized by hypothalamic hamartoma, pituitary dysfunction, central polydactyly, and visceral malformations and has material basis in autosomal dominant heterozygous mutation in the GLI3 gene on chromosome 7p14.

Identifier: DOID:9248
Synonyms: CAVE complex; Cerebroacrovisceral Early Lethality Complex; Hypothalamic Hamartoblastoma, Hypopituitarism, Imperforate Anus, and Postaxial Polydactyly; Hypothalamic Hamartoblastoma Syndrome; hypothalamic hamartoblastoma syndromes; PHS
Parent terms: is a autosomal dominant disease; is a polydactyly; is a syndrome; is a hamartoma; is a hypothalamic neoplasm; is a Multiple Abnormalities
Child terms with annotated genes: Culler-Jones syndrome (1)
Evidence codes: IEA electronic annotation

Associated genes (1):
- ci (cubitus interruptus): implicated via orthology, IEA based on GLI3 (Hsa), Gli3 (Mmu)
